Relations of Saccharomyces cerevisiae MRPL11 in curated interaction databases, through Pathway Commons

MRPL11 interacts with CCR4 (BioGRID) [PMID 29158339]; MRPL19 (IntAct) [PMID 16554755]; MRPL37 (IntAct/BioGRID) [PMID 16554755]; NAB2 (BioGRID) [PMID 19840948]; SSA1 (IntAct) [PMID 19536198].
MRPL11 is in a complex with MRPL1 (IntAct) [PMID 14681455, 25609543, 28154081]; MRPL10 (IntAct) [PMID 14681455, 25609543, 28154081]; MRPL13 (IntAct) [PMID 14681455, 25609543, 28154081]; MRPL15 (IntAct) [PMID 14681455, 25609543, 28154081]; MRPL16 (IntAct) [PMID 14681455, 25609543, 28154081]; MRPL17 (IntAct) [PMID 14681455, 25609543, 28154081]; MRPL19 (IntAct) [PMID 14681455, 25609543, 28154081]; MRPL20 (IntAct) [PMID 14681455, 25609543, 28154081]; MRPL22 (IntAct) [PMID 14681455, 25609543, 28154081]; MRPL23 (IntAct) [PMID 14681455, 25609543, 28154081]; MRPL24 (IntAct) [PMID 14681455, 25609543, 28154081]; MRPL27 (IntAct) [PMID 14681455, 25609543, 28154081]; MRPL28 (IntAct) [PMID 14681455, 25609543, 28154081]; MRPL3 (IntAct) [PMID 14681455, 25609543, 28154081]; MRPL32 (IntAct) [PMID 14681455, 25609543, 28154081]; MRPL33 (IntAct) [PMID 14681455, 25609543, 28154081]; MRPL35 (IntAct) [PMID 14681455, 25609543, 28154081]; MRPL36 (IntAct) [PMID 14681455, 25609543, 28154081]; MRPL37 (IntAct) [PMID 14681455, 25609543, 28154081]; MRPL38 (IntAct) [PMID 14681455, 25609543, 28154081]; MRPL39 (IntAct) [PMID 14681455, 25609543, 28154081]; MRPL4 (IntAct) [PMID 14681455, 25609543, 28154081]; MRPL40 (IntAct) [PMID 14681455, 25609543, 28154081]; MRPL44 (IntAct) [PMID 14681455, 25609543, 28154081]; MRPL49 (IntAct) [PMID 14681455, 25609543, 28154081].
MRPL11 is in a complex with MRPL50 (IntAct) [PMID 14681455, 25609543, 28154081]; MRPL51 (IntAct) [PMID 14681455, 25609543, 28154081]; MRPL9 (IntAct) [PMID 14681455, 25609543, 28154081].